Organism: Homo sapiens
Source: miEAA, NPInter mature

microRNAs (1):
hsa-miR-371a-3p

microRNA set: NONHSAG055586
